Gene set: gata4
Organism: Homo sapiens
Source: Harmonizome dataset GeneRIF Biological Term Annotations
Set type: biological term
Association: gene-biological term associations from literature-supported statements describing functions of genes
Measurement: association by literature curation
GATA binding protein 4. This gene encodes a member of the GATA family of zinc-finger transcription factors. Members of this family recognize the GATA motif which is present in the promoters of many genes. This protein is thought to regulate genes involved in embryogenesis and in myocardial differentiation and function, and is necessary for normal testicular development. Mutations in this gene have been associated with cardiac septal defects. Additionally, alterations in gene expression have been associated with several cancer types. Alternative splicing results in multiple transcript variants. [provided by RefSeq, Apr 2015] (NCBI Entrez Gene Database, 2626)

Genes (70):
- ABCG5 (ATP binding cassette subfamily G member 5)
- ABCG8 (ATP binding cassette subfamily G member 8)
- AFP (alpha fetoprotein)
- AMH (anti-Mullerian hormone)
- AR (androgen receptor)
- BCL2 (BCL2 apoptosis regulator)
- BMP4 (bone morphogenetic protein 4)
- CDKN2A (cyclin dependent kinase inhibitor 2A)
- CDX2 (caudal type homeobox 2)
- CHRNA7 (cholinergic receptor nicotinic alpha 7 subunit)
- CLDN1 (claudin 1)
- CLDN2 (claudin 2)
- COL1A2 (collagen type I alpha 2 chain)
- CORIN (corin, serine peptidase)
- CTNNA3 (catenin alpha 3)
- CTNNB1 (catenin beta 1)
- CYP2C19 (cytochrome P450 family 2 subfamily C member 19)
- CYP2C9 (cytochrome P450 family 2 subfamily C member 9)
- DIO1 (iodothyronine deiodinase 1)
- DIO2 (iodothyronine deiodinase 2)
- DLL1 (delta like canonical Notch ligand 1)
- EPHX1 (epoxide hydrolase 1)
- EPO (erythropoietin)
- ERBB2 (erb-b2 receptor tyrosine kinase 2)
- FOXL2 (forkhead box L2)
- GATA4 (GATA binding protein 4)
- GATA5 (GATA binding protein 5)
- GATA6 (GATA binding protein 6)
- HAMP (hepcidin antimicrobial peptide)
- HAND1 (heart and neural crest derivatives expressed 1)
- HNF1A (HNF1 homeobox A)
- HNF4A (hepatocyte nuclear factor 4 alpha)
- KLF9 (KLF transcription factor 9)
- LCT (lactase)
- MEF2C (myocyte enhancer factor 2C)
- MIR200C (microRNA 200c)
- MUC4 (mucin 4, cell surface associated)
- MYC (MYC proto-oncogene, bHLH transcription factor)
- NFATC2 (nuclear factor of activated T cells 2)
- NFATC4 (nuclear factor of activated T cells 4)
- NKX2-5 (NK2 homeobox 5)
- NOS3 (nitric oxide synthase 3)
- NPPA (natriuretic peptide A)
- NTRK1 (neurotrophic receptor tyrosine kinase 1)
- PIAS1 (protein inhibitor of activated STAT 1)
- POU5F1 (POU class 5 homeobox 1)
- PPP3CB (protein phosphatase 3 catalytic subunit beta)
- PPP3R1 (protein phosphatase 3 regulatory subunit B, alpha)
- PTK2 (protein tyrosine kinase 2)
- SIRT1 (sirtuin 1)
- SMAD3 (SMAD family member 3)
- SMAD4 (SMAD family member 4)
- SP1 (Sp1 transcription factor)
- SUMO1 (small ubiquitin like modifier 1)
- TAL1 (TAL bHLH transcription factor 1, erythroid differentiation factor)
- TBX18 (T-box transcription factor 18)
- TBX5 (T-box transcription factor 5)
- TBX6 (T-box transcription factor 6)
- TERT (telomerase reverse transcriptase)
- TFAP2B (transcription factor AP-2 beta)
- TGFB1 (transforming growth factor beta 1)
- TNF (tumor necrosis factor)
- TNFRSF10C (TNF receptor superfamily member 10c)
- TP53 (tumor protein p53)
- UXT (ubiquitously expressed prefoldin like chaperone)
- VCAM1 (vascular cell adhesion molecule 1)
- WIF1 (Wnt inhibitory factor 1)
- YY1 (YY1 transcription factor)
- ZFP42 (ZFP42 zinc finger protein)
- ZFPM2 (zinc finger protein, FOG family member 2)
